# Abnormality of the metacarpal bones

Organism: Homo sapiens
Source: DisGeNET, all sources
Class: Anatomical Abnormality

Score 0.1 to 0.3 (40):
AKT1, APC, RUNX2, CLCN7, DHCR7, SLC26A2, FGFR3, FOXG1, FLNA, FLNB, RBPJ, LRP4, MECP2, TONSL, NOTCH1, PTEN, SMARCA2, CDKL5, STXBP1, TBX5, TBX3, MKKS, RECQL4, GABBR2, PTDSS1,
ABCC9, NTNG1, SLC25A24, INPP5K, DLL4, ARHGAP31, DOCK6, SMOC1, LMBR1, SIL1, ESCO2, EOGT, SH3PXD2B, BHLHA9, RNU4ATAC

UMLS: C4021785
